# PMC9795334-mmc3.xlsx-Sheet1-HSC Vs MPP Down

Organism: Homo sapiens
Source: Enrichr library Rummagene signatures
Set type: gene sets mined from supplementary tables of open-access papers
Resource: https://rummagene.com/

Labelled down (202):
ADGRG3 ANLN APCDD1 ARHGAP11A ASPM ATAD5 ATP8B4 AURKA AURKB BIN1 BIRC5 BPIFC BRCA1 BTLA BTNL9 BUB1 BUB1B CBX5 CCNA2 CCNB1 CCNB2 CCNE2 CCNF CD244 CD34
CD48 CD52 CDC25C CDCA3 CDCA5 CDCA7 CDCA8 CDK1 CDK6 CDKN2C CDKN3 CDT1 CENPE CENPF CENPH CENPI CENPK CENPM CENPN CENPP CEP55 CHDH CHEK1 CIT CKAP2
CKAP2L CKS1B CLEC10A CLEC4D CLEC4E CLNK CLSPN CPA3 CSF1R CST7 CTSG DEPDC1 DEPDC1B DHFR DHFR2 DLGAP5 DNAJC6 DNMT1 DSCC1 DTL E2F1 E2F7 E2F8 ECT2 EME1
EMID1 EMILIN2 ERCC6L ESPL1 EXO1 FANCI FCGR2A FCGR2B FCGR2C FFAR2 FGF3 FIGNL1 FLT3 FUT7 GGT5 GINS2 HDC HELLS HK3 HMGA2 HMMR HNF4A IGFBP4 IL18RAP INCENP
ITGAL KCNK12 KIF11 KIF18B KIF20A KIF22 KIF2C KIF4A KIF4B KNL1 KNTC1 LIG1 LPCAT2 LRR1 LYPD6B MC5R MCM10 MCM3 MCM5 MCM7 MELK MKI67 MPO MS4A3 MTHFD2
MYBL2 NCAPD2 NCAPG NCAPH NDC80 NEIL3 NEK2 NKG7 NLRC3 NRM NSL1 NT5DC2 NUF2 NUSAP1 ORC1 PBK PDGFRB PIMREG PKIB PLAC8 PLEK PLK1 PLK4 PRC1 PRIM1
RAB44 RAD51 RAD51AP1 RAD54B RAD54L RRM1 RRM2 RUNX3 S1PR3 SATB1 SELL SGO1 SGO2 SH2D5 SHCBP1 SIGLEC14 SIGLEC5 SLC22A3 SLC7A5 SLC9A9 SLCO3A1 SMC2 SPAG5 SPC24 SPC25
SPDL1 SPNS3 SPSB4 STIL STX3 SYNPO2 TACC3 TCF19 TENT5A TIMELESS TIPE2 TK1 TM6SF1 TMPRSS3 TOP2A TPX2 TSPOAP1 TTK TUBA8 TYMS TYROBP UBE2C UHRF1 UNG USP1
VLDLR ZWILCH

Study: PMC9795334
